GO term: regulation of cell differentiation
Species: Mus musculus
Database: Gene Ontology annotations
Description: Any process that modulates the frequency, rate or extent of cell differentiation, the process in which relatively unspecialized cells acquire specialized structural and functional features.
Identifier: GO:0045595
Parent terms: is a regulation of developmental process; is a regulation of cellular process
Regulates: regulates cell differentiation
Child terms with annotated genes: regulation of epithelial to mesenchymal transition (108); regulation of macrophage derived foam cell differentiation (28); regulation of epithelial cell differentiation (179); regulation of chondrocyte differentiation (59); negative regulation of cell differentiation (799); positive regulation of cell differentiation (1041); regulation of fat cell differentiation (155); regulation of myoblast differentiation (88); regulation of neuron differentiation (241); regulation of osteoblast differentiation (174); regulation of glial cell differentiation (99); regulation of timing of cell differentiation (12); regulation of pigment cell differentiation (10); regulation of muscle cell differentiation (168); regulation of cell development (969); regulation of cell differentiation involved in embryonic placenta development (4); regulation of cardiac endothelial to mesenchymal transition (1); regulation of hematopoietic progenitor cell differentiation (37); regulation of endodermal cell differentiation (6); regulation of transdifferentiation (1); regulation of myofibroblast differentiation (6); regulation of cardiocyte differentiation (30); regulation of mesodermal cell differentiation (7); regulation of metanephric DCT cell differentiation (2); regulation of stem cell differentiation (85); regulation of skeletal muscle cell differentiation (26); regulation of tendon cell differentiation (3); regulation of vasculogenesis (17)
Aspect: biological process
Further genes annotated only to more specific terms: 1770
Evidence codes: IBA biological aspect of ancestor; IDA direct assay; IEA electronic annotation; IEP expression pattern; IGI genetic interaction; IMP mutant phenotype; ISO sequence orthology; ISS sequence or structural similarity; NAS non-traceable author statement

Genes annotated directly (24):
- Apc (APC, WNT signaling pathway regulator): acts upstream of or within, IGI with Myc (regulates cell differentiation) PMID:17377531
- Bmp4 (bone morphogenetic protein 4): acts upstream of or within, IGI with Fst (regulates cell differentiation) PMID:15525533 | involved in, ISO
- Cela1 (chymotrypsin-like elastase family, member 1): acts upstream of or within, IMP PMID:17222338
- Chd5 (chromodomain helicase DNA binding protein 5): involved in, IMP PMID:23318260
- Ctnnb1 (catenin beta 1): acts upstream of or within, IDA PMID:12717450
- Dicer1 (dicer 1, ribonuclease type III): acts upstream of or within, IMP (regulates cell differentiation) PMID:20102707
- Fes (Fes proto-oncogene, tyrosine kinase): involved in, ISS; IEA; ISO
- Gli3 (GLI-Kruppel family member GLI3): acts upstream of or within, IGI with Ihh (regulates cell differentiation) PMID:16284117
- Hes5 (hes family bHLH transcription factor 5): acts upstream of or within, IMP (regulates cell differentiation) PMID:18048645
- Klf4 (Kruppel-like transcription factor 4 (gut)): involved in, IDA PMID:19816951
- Lif (leukemia inhibitory factor): acts upstream of or within, IGI with Socs3 (regulates cell differentiation) PMID:16258063 | involved in, IBA
- Nrg1 (neuregulin 1): acts upstream of or within, IMP (regulates cell differentiation) PMID:11425901; IMP (regulates cell differentiation) PMID:9892702
- Pax4 (paired box 4): acts upstream of or within, IMP (regulates cell differentiation) PMID:14970313
- Pou3f2 (POU domain, class 3, transcription factor 2): acts upstream of or within, IMP PMID:8593698
- Ptbp3 (polypyrimidine tract binding protein 3): involved in, ISO
- Sik1 (salt inducible kinase 1): involved in, IEP PMID:15177563
- Sox17 (SRY (sex determining region Y)-box 17): acts upstream of or within, IMP (regulates cell differentiation) PMID:21146513
- Sox9 (SRY (sex determining region Y)-box 9): acts upstream of or within, IMP (regulates cell differentiation) PMID:17698607
- Tbx19 (T-box 19): acts upstream of or within, IMP (regulates cell differentiation) PMID:23070814
- Tfap2a (transcription factor AP-2, alpha): involved in, ISO
- Tfap2b (transcription factor AP-2 beta): involved in, ISS; IEA; ISO
- Tnr (tenascin R): involved in, IDA PMID:9169525
- Uncx (UNC homeobox): acts upstream of or within, IMP (regulates cell differentiation) PMID:10804169
- Wnt3a (WNT family member 3A): acts upstream of or within, IDA PMID:12717450

Genes annotated directly: involved in, IBA (9):
- Bcl6 (B cell leukemia/lymphoma 6)
- Bcl6b (B cell CLL/lymphoma 6, member B)
- Cebpb (CCAAT/enhancer binding protein beta)
- Cebpd (CCAAT/enhancer binding protein delta)
- Plekhb1 (pleckstrin homology domain containing B1)
- Ptbp1 (polypyrimidine tract binding protein 1)
- Runx1 (runt related transcription factor 1)
- Runx2 (runt related transcription factor 2)
- Runx3 (runt related transcription factor 3)

Genes annotated directly: involved in, IEA (13):
- Ascl1 (achaete-scute family bHLH transcription factor 1)
- Ascl2 (achaete-scute family bHLH transcription factor 2)
- Ccn4 (cellular communication network factor 4)
- Fgfr2 (fibroblast growth factor receptor 2)
- Frzb (frizzled-related protein)
- Gdnf (glial cell line derived neurotrophic factor)
- Gm15446 (predicted gene 15446)
- Kat8 (K(lysine) acetyltransferase 8)
- Ltbp3 (latent transforming growth factor beta binding protein 3)
- Notch4 (notch 4)
- Pten (phosphatase and tensin homolog)
- Zbtb16 (zinc finger and BTB domain containing 16)
- Zfp418 (zinc finger protein 418)

Complexes and other annotated entities (2):
- Tenascin-X complex: involved in, NAS PMID:25793578
- Tenascin-R complex: involved in, IDA PMID:9169525
